Set: PMC10308077__F2
Species: Homo sapiens
Database: Harmonizome dataset PFOCR Pathway Figure Associations 2024
Description: Friend or foe for obesity: How hepatokines remodel adipose tissues and translational perspective (Pathway Figure Optical Character Recognition, )
Study: PMC10308077
Link: https://pfocr.wikipathways.org/figures/PMC10308077__F2.html
Set type: pathway
Association: protein-pathway associations extracted from figures in published literature
Measurement: association by literature curation

Genes (16):
UCP1, FNDC4, FGF21, EBP, CD44, KLB, ACVR1, GPR19, ANGPTL3, SMAD3, GPNMB, LPL, SIRT1, PPARG, CCR5, MANF
